# excitatory chemical synaptic transmission (GO:0098976)

Organism: Mus musculus
Source: miEAA, GO Annotations indirect mature

microRNAs (21):
mmu-let-7b-5p, mmu-miR-124-3p, mmu-miR-134-5p, mmu-miR-149-5p, mmu-miR-15a-5p, mmu-miR-1912-3p, mmu-miR-24-3p, mmu-miR-3071-5p, mmu-miR-327, mmu-miR-340-5p, mmu-miR-34b-5p, mmu-miR-3961, mmu-miR-3971, mmu-miR-466d-5p, mmu-miR-466i-5p, mmu-miR-466k, mmu-miR-466l-5p, mmu-miR-539-5p, mmu-miR-669b-5p, mmu-miR-706, mmu-miR-760-5p
